# Albinism with hemorrhagic diathesis and pigmented reticuloendothelial cells

Organism: Homo sapiens
Source: Harmonizome dataset CTD Gene-Disease Associations
Set type: disease
Association: gene-disease associations by manual literature curation
Measurement: association by literature curation

Genes (7):
DTNBP1 BLOC1S3 HPS5 HPS4 HPS6 HPS1 HPS3

Link: http://ctdbase.org/detail.go?type=disease&acc=MESH:C538539
